Organism: Sus scrofa
Source: Gene Ontology annotations
Aspect: biological process
Evidence codes: IBA biological aspect of ancestor; IEA electronic annotation

Genes annotated directly (5):
- ATP6V1G1 (ATPase H+ transporting V1 subunit G1): involved in, IBA; IEA
- ATP6V1G2 (ATPase H+ transporting V1 subunit G2): involved in, IBA; IEA
- ATP6V1G3 (ATPase H+ transporting V1 subunit G3): involved in, IBA
- ATP6V1H (ATPase H+ transporting V1 subunit H): involved in, IBA
- CLCN3 (chloride voltage-gated channel 3): involved in, IBA

Genes annotated directly: involved in, IEA (7):
ATP6V1B2, ATP6AP2, ATP6V1A, ATP6V0A4, ATP6V1F, ATP6V1C1, ATP6V0D1

GO term: synaptic vesicle lumen acidification
The acidification of the synaptic vesicle lumen via transport of protons into the vesicle. The resulting electrochemical gradient powers neurotransmitter loading.
Identifier: GO:0097401
Synonyms: synaptic vesicle lumen pH reduction; synaptic vesicle proton loading
Parent terms: is a establishment of localization in cell; is a neuron cellular homeostasis; is a proton transmembrane transport; part of synaptic vesicle maturation; part of synaptic vesicle cycle
